Organism: Homo sapiens
Source: Enrichr library NCI-60 Cancer Cell Lines
Set type: genes highly expressed in a cancer cell line relative to other lines
Resource: http://biogps.org/downloads/

Genes (421):
OARD1, FGF9, ALG9, MED4, TMCO1, RNASEH2B, SLC5A1, VIL1, RPL34, ERCC5, CTBP2, TAOK3, SERPINA4, IL10RB, EBAG9, FCGRT, ZNF239, LGALS8, TASP1, UQCRQ, HSD17B11, YBX2, B3GALT5, MAP3K5, TMEM14A,
KRT6B, PHF3, REPS2, AOC1, ACSL5, TRIM13, IFT88, CPAP, PCMTD2, SAP18, GPX2, GNAS, HSPA12A, SLC46A3, METTL18, ABCB6, DLEU1, FASTKD5, RAB15, MRPS31, KDM4C, SGK2, PLEK2, VWA8, PSMF1,
BYSL, PPCDC, N4BP2L2, DARS2, TFEB, RAP2A, GTF3A, MIPEP, CRNKL1, HBS1L, AQP1, PDK3, TNIK, TSPAN32, AGA, CYP3A5, FANCF, MED20, SLC7A1, CYP2C18, STN1, RFK, DIS3, SLC33A1, EIF1AY,
TMPRSS4, MTMR2, ABHD2, PUDP, SERPINB5, ABCA12, CD9, ATP2C2, ITPKA, AFTPH, RNF43, UNC93A, CPD, GPA33, IFNGR1, NCOR1, MTRF1, ERI2, PCTP, CARMIL1, UGT8, CSTF1, ELF3, MAP7, EAF2,
LPXN, CANT1, GPATCH8, EDEM3, AZGP1, TAS2R10, CYP4F2, TNK2, GMDS, OBI1, PRR15L, PIGA, GLO1, TBC1D8B, FZD5, SPG11, TST, TUBGCP3, LCK, TCF7, KCNK5, UGGT1, CILK1, ERMAP, SKAP1,
AACS, TUBAL3, SAYSD1, LPCAT1, TM9SF2, USPL1, TSPAN8, COX16, NET1, RABL3, TMEM51, PIWIL1, APOBEC1, AREG, NUFIP1, TRAF5, TMEM87A, CHMP4A, CD244, TBPL1, STK24, MCCC2, ATP11A, CAPN6, SNX11,
TFRC, CASK, TAF5L, SOX30, NEK3, SORBS1, ARHGEF10L, RPL21, CLN6, PGAP4, ZMYM5, LOC157562, EPCAM, MGST3, HOXD3, RNF128, EPS8L3, MRPS10, DHFR, MRPL46, ZNF133, HMGCS2, YWHAZ, ATP9B, UBR4,
ATXN1, PDS5B, PPP1R2, RASSF9, AP5M1, TFF3, ACP6, S100P, SGF29, NEB, SDC1, PYROXD1, ARHGAP26, PPARG, CCR6, CRYL1, TGM5, COG2, TMT1A, MKKS, SLC25A15, TRMO, PLIN2, ERAP1, RB1,
SHB, MYCBP, DNAJC16, RHOBTB3, XPA, FEM1C, NBR1, FOXA2, CDS1, ANKRD40CL, ARMCX5, UCHL3, LOC100287008, LONRF3, SEC23B, BMP7, BORA, KLK8, NSFL1C, TNFRSF1B, ZNF232, RABGAP1L, ZMYM2, MVB12B, ANO1,
ARHGEF7, TMED2, AKAP1, MRPL48, RBBP5, ETFDH, PRSS2, CYFIP1, UBR2, LRBA, PRSS3, STK38L, RUNX1, NAXD, DLG3, LY75, UTP14C, RAB20, TRIB3, CDHR2, RNF114, USH1C, EPHB2, MYO1A, SRD5A1,
EPB41L1, PIP5K1B, BAIAP2L2, RAD51, RBM8A, GAD1, MICU2, ACOX1, SUCLA2, CHST11, GPALPP1, KLF5, EFHC1, KHNYN, SLC7A7, GSDMB, BTN1A1, ERP44, HDAC4, STAB2, RBCK1, PLGRKT, KLHL3, PPARGC1A, TPPP3,
SNTB1, PAFAH2, CDC14B, ACKR4, PDHA1, HSPA9, PEX7, NAT1, MED13, MBNL2, CYP3A4, ADD3, SLC37A1, ZCCHC10, EPHB3, RHOV, MRPL58, GALNT3, BARX2, ICA1, LGALS4, SERP1, FLAD1, PLS1, COX11,
PSPC1, AQR, RAB11A, ANKEF1, FERMT1, STOML1, ZXDC, SH3YL1, B3GNT3, EDAR, LRP4, SPATA2, SERPINB1, MYB, BAAT, IL20RA, MLYCD, HOXC5, SLC12A2, TMEM62, AKR7A3, EVPL, MYO5C, RIBC2, DNAJC15,
ABLIM1, SORL1, ING1, EPB41L4B, AKR1C1, SPRR1A, H1-0, PAPOLG, PLA2G2A, RNFT1, RNF6, SPRR1B, SERINC5, C11orf21, AKR1C3, TMEM97, TRIM2, PCK1, TMPRSS2, ELF1, CDC42BPA, CDK8, ZNF710, ITGA6, EXOSC8,
KCNS3, MED1, BICRAL, TSC22D1, MYCBP2, HTATIP2, NUBPL, PITX2, LIMK2, SLCO2B1, PRR5, SUPT20H, GK, CYP4F12, COQ8A, MANSC1, BSPRY, MTMR6, AKAP11, PRSS1, PFKFB2, CXCR3, PROSER1, PIGB, EIF3J,
PKP1, PERP, GOSR1, PIK3C2B, CLN5, ARSL, SFT2D2, GALK2, MTRR, EMP2, DUT, SPRR3, ALG5, SLC27A2, FUT3, CD46, SCYL3, EHHADH, TPP2, PAK1, BNIP1, SPOP, MLXIP, MRPL57, VDAC1,
PIBF1, TNK1, LMO7, KCNQ1, ERMP1, ESRP1, TBCC, KLK6, LRRC1, GAREM1, RAB6A, SLC35D2, MGST2, ENOX2, ZNF750, TOX3, GRSF1, INTS6, CYP2B6, NDUFAF1, GIN1

Gene set: COLO205
